Organism: Homo sapiens
Source: ChEA3 tissue library, brain
Content: genes co-expressed with the factor in samples of this tissue

Co-expressed genes (300):
AMER2, TRIM2, PCDH9, GRIN2B, SATB2, PTPRD, LRRC7, SECISBP2L, DLG2, FUT9, ARHGAP21, AKT3, NBEA, SMARCA2, ANK3, TNR, TTLL7, DOCK9, GRIA3, WDFY3, SLC24A2, SLC8A1, PLCL1, NRXN1, FLRT2,
PEX5L, SLCO1A2, MAP2, MEF2C, FMNL2, VPS13C, KCNH5, GRIA2, FOLH1, CTNNA3, RAPGEF5, ARAP2, ANK2, LSAMP, CCDC88A, ZNF483, UGT8, PURA, PDE1A, SORL1, CLASP2, NTRK3, TAOK1, MAGI2, MTURN,
DST, SHTN1, ASPA, LRRTM2, CDKL5, HERC1, DOCK10, NFAT5, PDE1C, PCLO, ADGRB3, AKAP11, PDE4DIP, BMPR2, SERTAD4BP, CSRNP3, TMOD2, RAPGEF2, MACF1, LRP1B, GRM5, PPFIA2, NAV3, NEDD4, GABRA2,
ERMN, KPNA5, CELF2, GUCY1A2, SPTBN1, REPS2, AJAP1, SH3GL3, DGKI, CTTNBP2, KIF1B, EPHA6, MOBP, ERBB4, LDLRAD4, TRPC5, GRM7, ATP9A, NKAIN2, TMEM45A, MCF2L2, CACNA2D1, BLOC1S6, BLTP1, CADM2,
NALCN, RP11-47I22.4, FAM241A, PAIP2B, SULT1B1, AP000769.1, CNTNAP4, MYO5A, TMEM144, CACNA1E, HIVEP2, STXBP5, PIK3R1, CCSAP, ATP8A1, ARHGEF12, ST18, NEGR1, MAN2A1, TNIK, TCF4, FRK, DOCK4, CCSER1, GRIK2,
ATXN1, TBC1D8B, ARFGEF3, SORBS1, RORB, MYT1L, CAMSAP2, PRKCA, VPS13D, DNM3, MYCBP2, KCNQ3, RALGAPA1, CSMD1, LYST, LONRF2, TMEM132B, UBR3, GLDN, SYT16, TULP4, SLC4A10, CPEB4, KCTD16, ARHGAP20,
NR3C2, RP11-404G16.2, UNC80, TANC2, FTO, IL1RAPL1, PTPN4, RPAP2, ZBTB44, KALRN, SLC16A7, BCAS1, ABCA8, NF1, SMG1, SYNE1, CHL1, GABRG1, PRKACB, SLC44A1, HYDIN2, EPS15, SAMD12, CSMD3, PEG3,
CFLAR, ASTN2, KIF5C, KCNV1, ZNF736, ATP10B, PPP2R2B, DCLK1, CEP170, PLCB1, NETO1, HECW2, DYNC1H1, ATP9B, TTN, ARHGAP5, EXOC6B, NOL4, PKP4, MTR, PLPPR4, DOCK3, MBNL2, DDX6, RYR2,
PLP1, RABGAP1L, DMD, SGIP1, KCNB1, DOK6, EPHA5, CACNB4, SPIRE1, SHC3, APC, GRIN2A, KLHL32, ERC2, PLXNA4, CPEB3, RB1CC1, LPGAT1, CYRIA, ERBIN, RASSF2, SMG1P1, ZNF638, BRAF, PTPN11,
CPEB2, B3GALT2, SMG1P3, MRTFB, KCNMA1, SCN2A, KCNQ5, KLHL24, WDPCP, SCN8A, ANKRD36, FRYL, FRY, ADD2, STXBP5L, TBR1, HECW1, PSD3, STRN, FAM169A, RIMS1, ERICH3, SLC7A14, PTPRT, CALM1,
CFAP54, UNC79, RP3-403A15.5, SNX2P2, OPALIN, FRRS1L, MIPOL1, GABRA4, ANKRD36BP2, KIDINS220, SOX5, IPCEF1, ARHGEF9, LANCL1, BCL11B, SPAG9, KIAA1328, ANKS1B, PPM1A, WNK1, MAP7, BIRC6, RYR3, NEUROD6, CLIP4,
PLD1, SCN1A, EVI2A, TMEM212, PPP1R9A, C4orf50, ADAM32, FBXW7, HIPK2, NCAM1, ATP8B4, GRIA1, CLSTN2, RUFY3, NRSN1, EDIL3, KIF3A, ANKRD12, XAF1, FAM228B, SPOCK3, MYO9A, DPY19L2P1, JMY, DMXL2

Transcription factor: ZEB2 (zinc finger E-box binding homeobox 2)
